HMBOX1 (Homo sapiens): relations recorded in MSigDB transcription factor motif sets

HMBOX1 has its expression controlled by CDX2; E2F1; GABPB1; IRF7; LEF1; MAZ; MEF2A; MTF1; MYB; MYOD1; PAX4; RREB1; STAT1; TCF3; XBP1; YY1.